Regulator: Rnf14 (ring finger protein 14)
Species: Mus musculus
Database: RegNetwork

Targets (6):
Mtf1 Tcf3 Zfp236 Meox2 Nfe2 Bmal1
